# Lymphoma, B-Cell

Organism: Homo sapiens
Source: Harmonizome dataset CTD Gene-Disease Associations
Set type: disease
Association: gene-disease associations by manual literature curation
Measurement: association by literature curation

Genes (143):
CSF3, PTGS2, EAF2, MIR145, PTPN1, MIR143, NRAS, TNF, BCL2, CASP3, CASP8, VEGFA, PARP1, ABCB1, BIRC3, TP53, CASP9, CDKN1A, IL6, CDKN1B, BAX, H2AX, JUN, RB1, BCL2L1,
F3, BTG2, AKT1, IL4, IL23A, SOD2, IL1B, MCL1, XIAP, MYC, MDM2, GSTP1, GSTM1, TNFSF10, MAPK3, BAK1, VDR, MAPK1, IL2, CCNA2, ERBB2, CDK2, PMAIP1, TNFRSF10B, TGFB1,
DIABLO, FOXO1, TYMS, MAPK8, BIRC5, CDKN2A, BAD, CCNB1, CCL20, VCAM1, FASLG, RAD51, BBC3, THBS1, HIF1A, NPPB, BIRC2, STAT3, FAS, CFLAR, MUCL1, GPX3, BRCA1, EIF4EBP1, IGF1,
SGK1, STIP1, MAPK14, RELA, ABCC1, CDK1, GSK3B, CTNNB1, SPP1, PDE4B, MTOR, BECN1, TFAP2A, NOS2, CDC6, NRP1, UBE2C, MAP2K1, CDK5, IFNG, HSPA8, IL18, TOP2A, PTEN, ICAM1,
ABCC3, RRM2B, KLF6, S100A9, CCL2, EGR1, ABCG2, CDK4, MCAM, TNFRSF11B, CCNE1, BID, TFPI, DDIT3, RRM2, ATF5, BIK, COL3A1, CHEK2, EGFR, ATF3, CCND1, BUB3, PRC1, CAT,
MGMT, SP1, GPX1, MSH6, PRKDC, ATM, CD44, RGL1, TRERF1, RPS6KB1, PTGER4, CXCL12, TIMP1, BCL2A1, CASP7, SESN2, VDAC1, LTF

Link: http://ctdbase.org/detail.go?type=disease&acc=MESH:D016393
